# outer membrane

Organism: Aspergillus nidulans FGSC A4
Source: Gene Ontology annotations
Aspect: cellular component
Evidence codes: IEA electronic annotation

The external membrane of Gram-negative bacteria or certain organelles such as mitochondria and chloroplasts; freely permeable to most ions and metabolites.

Genes annotated directly (3):
- sam50 (SAM complex subunit SAM50): located in, IEA
- ANIA_10165 (uncharacterized protein): located in, IEA
- ANIA_08062 (putative glutamine-serine-proline rich protein): located in, IEA

Further genes annotated to more specific terms (56):
ANIA_00190, ANIA_00559, ANIA_00657, ANIA_00836, ANIA_01093, ANIA_01105, ANIA_01771, ANIA_02021, ANIA_02180, ANIA_02638, ANIA_02991, ANIA_03223, ANIA_03803, ANIA_03862, ANIA_03926, ANIA_03927, ANIA_04255, ANIA_04402, ANIA_04714, ANIA_04955, ANIA_05579, ANIA_06263, ANIA_06386, ANIA_06897, ANIA_07047,
ANIA_07360, ANIA_07724, ANIA_08874, ANIA_08920, ANIA_08959, ANIA_09118, ANIA_09405, ANIA_10159, ANIA_10249, ANIA_10391, ANIA_10828, ANIA_10847, ANIA_11123, bna4, cbr1, cdc48, cprA, cysF, fis1, fmp52, gem1, hxkA, mcr1, mdm12, mdm34,
mdmB, mdv1, mmm1, npl4, tom40, tom70

Identifier: GO:0019867
Parent terms: is a membrane
Child terms with annotated genes: organelle outer membrane (57)
